Phenotype: Exodeviation
Species: Homo sapiens
Database: Human Phenotype Ontology gene annotations
Description: A manifest or latent ocular deviation in which one or both eyes tends to deviate temporally.
Identifier: HP:0020049
Synonyms: Divergent strabismus
Parent terms: is a Strabismus
Child terms with annotated genes: Exotropia (131); Exophoria (8)

Genes with this phenotype in their diseases (17):
- HPDL (4-hydroxyphenylpyruvate dioxygenase like): neurodevelopmental disorder with progressive spasticity and brain white matter abnormalities (OMIM:619026, 1/12)
- IFT27 (intraflagellar transport 27): Bardet-Biedl syndrome 19 (OMIM:615996, 1/1)
- GRIA1 (glutamate ionotropic receptor AMPA type subunit 1): intellectual developmental disorder, autosomal recessive 76 (OMIM:619931, 1/1)
- NRL (neural retina leucine zipper): enhanced S-cone syndrome 2 (OMIM:621371, 1/3)
- NEDD4L (NEDD4 like E3 ubiquitin protein ligase): periventricular nodular heterotopia 7 (OMIM:617201, 1/7)
- GMPPA (GDP-mannose pyrophosphorylase A): alacrima, achalasia, and impaired intellectual development syndrome (OMIM:615510, 2/2)
- CDH11 (cadherin 11): Elsahy-Waters syndrome (OMIM:211380, 1/2)
- DHRS3 (dehydrogenase/reductase 3): craniosynostosis-scoliosis syndrome (OMIM:621499, 1/1)
- ATP13A2 (ATPase cation transporting 13A2): autosomal recessive spastic paraplegia type 78 (OMIM:617225, 2/6)
- ATP1A3 (ATPase Na+/K+ transporting subunit alpha 3): developmental and epileptic encephalopathy 99 (OMIM:619606, 1/16)
- HMX1 (H6 family homeobox 1): oculoauricular syndrome (OMIM:612109, 1/2)
- ALPK3 (alpha kinase 3): cardiomyopathy, familial hypertrophic 27 (OMIM:618052, 1/1)
- MTRFR (mitochondrial translation release factor in rescue): Combined oxidative phosphorylation defect type 7 (ORPHA:254930, occasional)
- ITPR1 (inositol 1,4,5-trisphosphate receptor type 1): spinocerebellar ataxia type 29 (OMIM:117360, 1/1)
- AFG2A (AAA ATPase AFG2A): Microcephaly-intellectual disability-sensorineural hearing loss-epilepsy-abnormal muscle tone syndrome (ORPHA:457351, very rare)
- MRPS2 (mitochondrial ribosomal protein S2): combined oxidative phosphorylation deficiency 36 (OMIM:617950, 1/2)
- FGFR2 (fibroblast growth factor receptor 2): Beare-Stevenson cutis gyrata syndrome (OMIM:123790, 1/1)

Further genes annotated to more specific terms (137):
ACADSB ADARB1 ADD3 ADGRG1 ADNP AFF4 AHDC1 AIMP1 ALDH3A2 ALMS1 ANKH ARID2 ARPC4 ATP1A2 ATRX BCOR BCORL1 BLOC1S3 CABP4 CACNA1A CACNA1F CBS CDC42 CDKL5 COL25A1
COL4A1 CRB1 CRELD1 CRIPT DNMBP DPAGT1 DYRK1A EFNB1 EIF4A2 EXOC8 FBN1 FBXW11 FDXR FGF10 FGFR3 GALNT2 GJA5 GJA8 GNB1 GNB2 H4C5 HACE1 HADHA HNRNPH2 KCNJ13
KDM1A KDM2B KDM6B KIF21A LCA5 LIM2 LRAT LRMDA LRRC7 LYRM7 MADD MC1R MED16 MRPS34 MSL2 MT-TL2 MYF5 NAV3 NGLY1 NMNAT1 NONO NR2F1 OCA2 OTX2 PAX6
PCDHGC4 PGM2L1 PHOX2A POGZ POLRMT PORCN PPFIA3 PRPH2 PRPS1 PRR12 PTPMT1 PTRH2 PUF60 PYCR2 PYROXD1 RAB3A RERE RHOBTB2 RNF2 RNH1 RNU5B-1 RP1L1 RPE65 RPGRIP1 RPL10
SALL2 SCN2A SCO2 SIAH1 SLC17A5 SLC1A3 SLC25A46 SLC2A1 SLC32A1 SLC35A2 SLC6A8 SMAD3 SON SOX5 SPATA7 TAF2 TBX1 TGFBR1 TGFBR2 THOC2 TMEM67 TRA2B TRAPPC11 TRPM3 TUBA1A
TUBB2B TUBB3 TYR UBAP2L UBE3A UBR5 UFSP2 UNC13A WARS2 WDR11 WT1 ZC4H2
